Gene list: tbl1xr1
Organism: Homo sapiens
Source: Harmonizome dataset GeneRIF Biological Term Annotations
Set type: biological term
Association: gene-biological term associations from literature-supported statements describing functions of genes
Measurement: association by literature curation
transducin (beta)-like 1 X-linked receptor 1. The protein encoded by this gene has sequence similarity with members of the WD40 repeat-containing protein family. The WD40 group is a large family of proteins, which appear to have a regulatory function. It is believed that the WD40 repeats mediate protein-protein interactions and members of the family are involved in signal transduction, RNA processing, gene regulation, vesicular trafficking, cytoskeletal assembly and may play a role in the control of cytotypic differentiation. [provided by RefSeq, Jul 2008] (NCBI Entrez Gene Database, 79718)

Genes (9):
- CLDND1 (claudin domain containing 1)
- ETV6 (ETS variant transcription factor 6)
- IGFBP5 (insulin like growth factor binding protein 5)
- MYD88 (MYD88 innate immune signal transduction adaptor)
- NR3C1 (nuclear receptor subfamily 3 group C member 1)
- RAP2B (RAP2B, member of RAS oncogene family)
- RUNX1 (RUNX family transcription factor 1)
- SQLE (squalene epoxidase)
- TBL1XR1 (TBL1X/Y related 1)
